# embryonic/larval ganglionic tracheal branch

Organism: Drosophila melanogaster
Source: FlyBase phenotype annotations (phenotypic class, or the anatomical structure affected)

Embryonic/larval trachea that branches from the lateral trunk and which tracheates the ventral nerve cord. The three most anterior ganglionic branches (GB0-GB2) anastomose mid-ventrally with the branch from the opposite hemisphere, forming a ventral anastomose. In the larva, the last two pairs of ventral ganglionic branches terminate without tracheating the posterior ventral nerve cord.

Genes whose perturbation gives this phenotype (25):
- rib (ribbon): rib<1> PMID:11532922
- bnl (branchless): bnl<00857> PMID:10224263; bnl<00857> PMID:10535739; bnl<00857> PMID:24651658
- sfl (sulfateless): sfl<03844> PMID:10433902
- ptc (patched): ptc<D130> PMID:24651658
- Src42A (Src oncogene at 42A): Src42A<F80> (embryonic stage) PMID:22446736
- Sdc (Syndecan): Sdc<2639> (third instar larval stage) PMID:21836636
- sli (slit): sli<GA20> PMID:15229181
- pnt (pointed): pnt<Δ88> (embryonic stage 15) PMID:21061018
- sax (saxophone): sax<DN.UAS.cVa> PMID:9226445
- aft (adrift): aft<1> PMID:10068643; aft<Pantip-4> PMID:10068643; aft<2> PMID:10068643
- wg (wingless): wg<l-12> (heat sensitive) PMID:11003840
- gcm (glial cells missing): gcm<rA87> PMID:17046740
- sr (stripe): sr<G11> PMID:12453464
- sty (sprouty): sty<F7> PMID:7789267; sty<254> PMID:7789267; sty<Δ55> PMID:9458049; 5 more
- Atpalpha (Na pump alpha subunit): Atpα<DTS1R2> PMID:19455355
- ru (roughoid): ru<PLLb> PMID:15229181; ru<1> PMID:15229181; ru<inga> PMID:15229181
- exp (expansion): exp<135> PMID:24973580; exp<11> PMID:24973580
- seq (sequoia): seq<Z1241> PMID:21693579; seq<C022> PMID:21693579
- crp (cropped): crp<k10415> PMID:25888431
- sgl (sugarless): sgl<08310> PMID:10433902
- arm (armadillo): arm<2> PMID:11003840
- vvl (ventral veins lacking): vvl<dfr-E82> (embryonic stage 15) PMID:21061018
- CycA (Cyclin A): CycA<C8LR1> PMID:24651658
- jing (jing): jing<1> (embryonic stage 15) PMID:21061018
- spi (spitz): spi<s3547> PMID:15229181

Further genes annotated to more specific terms (2):
- tkv (thickveins)
- unpg (unplugged)

Identifier: FBbt:00000325
Synonyms: i branch; larval ganglionic branch; larval ganglionic trachea; larval ventral ganglionic branch
Parent terms: is a embryonic/larval tracheal section; is a primary tracheal branch
Child terms with annotated genes: embryonic/larval ganglionic tracheal branch 0 (2); embryonic/larval ganglionic tracheal branch 1 (3); embryonic/larval ganglionic tracheal branch 2 (3); embryonic/larval ganglionic tracheal branch 3 (2); embryonic/larval ganglionic tracheal branch 4 (2); embryonic/larval ganglionic tracheal branch 5 (2); embryonic/larval ganglionic tracheal branch 6 (2); embryonic/larval ganglionic tracheal branch 7 (2); embryonic/larval ganglionic tracheal branch 8 (2); embryonic/larval ganglionic tracheal branch 9 (2)
